# GO0003085 negative regulation of systemic arterial blood pressure

Organism: Rattus norvegicus
Source: miEAA, miRWalk GO mature

microRNAs (1):
- rno-miR-494-3p
